# Amrinone lactate

Organism: Homo sapiens
Source: DSigDB
Evidence: approved drug, PubChem bioassay activity

Targets (1):
- PDE3A (phosphodiesterase 3A)
